COPI coating of Golgi vesicle
Drosophila melanogaster, Gene Ontology annotations

The addition of COPI proteins and adaptor proteins to Golgi membranes during the formation of transport vesicles, forming a vesicle coat.

Identifier: GO:0048205
Synonyms: COPI coating of Golgi-derived vesicle
Parent terms: is a Golgi transport vesicle coating; part of COPI-coated vesicle budding
Aspect: biological process
Evidence codes: IBA biological aspect of ancestor

Genes annotated directly (1):
- ArfGAP3 (ADP-ribosylation factor GTPase activating protein 3): involved in, IBA
